negative regulation of RNA catabolic process
Dictyostelium discoideum, Gene Ontology annotations

Any process that stops, prevents or reduces the frequency, rate or extent of RNA catabolic process.

Identifier: GO:1902369
Synonyms: down regulation of RNA breakdown; down regulation of RNA catabolic process; down regulation of RNA catabolism; down regulation of RNA degradation; down-regulation of RNA breakdown; down-regulation of RNA catabolic process
Parent terms: is a negative regulation of catabolic process; is a negative regulation of RNA metabolic process
Regulates: negatively regulates RNA catabolic process
Child terms with annotated genes: RNA stabilization (4); negative regulation of mRNA catabolic process (4)
Aspect: biological process
Evidence codes: IBA biological aspect of ancestor

Genes annotated directly (1):
- DDB_G0283719 (DUF1740 family protein): involved in, IBA

Further genes annotated to more specific terms (3):
DDB_G0277065, DDB_G0269718, ifkA
